Disease: familial adult myoclonic epilepsy 2
Species: Homo sapiens
Database: Rat Genome Database disease ontology annotations
Description: A familial adult myoclonic epilepsy characterized by onset of tremor affecting the fingers, hand, and voice in adolescence or young adulthood with somewhat later onset of rhythmic myoclonic jerks and generalized tonic-clonic seizures that has material basis in a heterozygous 5-bp repeat expansion in STARD7 on chromosome 2q11.2.
Identifier: DOID:0111692
Synonyms: ADCME; BAFME2; benign adult familial myoclonic epilepsy 2; benign adult familial myoclonic epilepsy type 2; cortical myoclonus and epilepsy, autosomal dominant; FAME2
Parent terms: is a autosomal dominant disease; is a familial adult myoclonic epilepsy
Evidence codes: EXP inferred from experiment; IAGP association of genotype and phenotype

Genes annotated directly (2):
- STARD7 (StAR related lipid transfer domain containing 7): EXP from CTD; IAGP from ClinVar; IAGP from OMIM; 1 more
- ADRA2B (adrenoceptor alpha 2B): IAGP from ClinVar; IAGP from ClinVar PMID:25741868
